increased length of long bones
Mus musculus, Mouse Genome Informatics, Mammalian Phenotype annotations of single-gene genotypes

greater end-to-end length of the several elongated bones of the extremities

Identifier: MP:0004695
Synonyms: long long bones
Parent terms: is a abnormal long bone morphology
Child terms with annotated genes: long fibula (1); long femur (8); long humerus (3); long tibia (46); long ulna (1); elongated metacarpal bones (2); elongated metatarsal bones (1); long radius (3)

Genes whose perturbation gives this phenotype (5):
- Ccn3 (cellular communication network factor 3): Ccn3<tm1Cabo>/Ccn3<+> PMID:18289368; Ccn3<tm1Cabo>/Ccn3<tm1Cabo> PMID:18289368
- Socs2 (suppressor of cytokine signaling 2): Socs2<tm1Wehi>/Socs2<tm1Wehi> PMID:10890450
- Npr3 (natriuretic peptide receptor 3): Npr3<tm1Unc>/Npr3<tm1Unc> PMID:10377427; Npr3<lgj-4J>/Npr3<lgj-4J>; Npr3<kylb>/Npr3<kylb> PMID:27959934
- Bmp5 (bone morphogenetic protein 5): Bmp5<se>/Bmp5<se> PMID:24539717
- Fbn1 (fibrillin 1): Fbn1<Tsk>/Fbn1<+> PMID:176891; Fbn1<tm2Rmz>/Fbn1<tm2Rmz> PMID:10097121

Further genes annotated to more specific terms (52):
Adamtsl3, Ascc3, Atad2b, Atp8b1, Cst6, Cxxc5, Drg2, Enpp1, Ergic2, Esr2, F2r, Fgf21, Fgfr3, Gp6, Hhipl1, Hoxd11, Hyls1, Ifitm1, Islr, Klk5, Limk2, Lingo2, Lta, Micu1, Mpzl2,
Nalf1, P2ry14, Pank3, Pde3b, Pth1r, Ptpre, Rccd1, Rft1, Sall4, Scarf2, Slc5a1, Slc7a2, Sost, Spata31f3, Spin4, Spn, St6gal2, Synm, Taf2, Tmem237, Tnf, Tnni1, Trim30b, Wdr4, Wdsub1,
Zbtb16, Zhx3
